Transcription factor: RUNX2 (RUNX family transcription factor 2)
Organism: Homo sapiens
Source: UniBind robust binding sites (part 2 of 6)
Method: ChIP-seq peaks with a well-placed motif match, within 1000 bases of a transcription start site; from most of the collection's experiments

Genes with a site, most supported first, continued:
ENSG00000184068, SREBF2, LINC01315, RRP7BP, POLDIP3, Z93241.1, RNU12, CYB5R3, PACSIN2, TTLL12, PARVG, RTL6, PRR5, MIR1249, WNT7B, AL121672.3, TTC38, TBC1D22A, ZBED4, PIM3, MLC1, TRABD, ARSA, ENSG00000289244, TRNT1,
SETMAR, ITPR1, ITPR1-DT, LOC124906209, BHLHE40-AS1, THUMPD3, AC026191.1, THUMPD3-AS1, BRPF1, CAMK1, ENSG00000287964, LOC102723663, VGLL4, TAMM41, PPARG, AC093496.1, HACL1, BTD, ANKRD28, TBC1D5, LOC105376975, ENSG00000228956, SGO1, ENSG00000231304, RPL15,
NKIRAS1, THRB, ENSG00000228791, TOP2B, MIR4442, NGLY1, ENSG00000271943, ENSG00000199927, LOC124906377, GADL1, OSBPL10, ZNF860, CMTM6, UBP1, LRRFIP2, RNU7-73P, ACVR2B-AS1, SCN5A, MYRIP, EIF1B, ENTPD3-AS1, RPL14, ZNF620, AC099541.1, ULK4,
TRAK1, ENSG00000236459, CCDC12, MRPL57P3, ENSG00000280173, SCAP, SMARCC1, DHX30, CDC25A, CAMP, TREX1, UCN2, ENSG00000228350, PRKAR2A, PRKAR2A-AS1, WDR6, QRICH1, ENSG00000290315, LAMB2, AC105935.2, RBM6, RBM5, TMEM115, RAD54L2, TEX264,
LOC124906237, POC1A, GLT8D1, SPCS1, ITIH4, PRKCD, TKT, WNT5A, TASOR, AC137936.1, KCTD6, AC116036.2, FAM3D-AS1, MAGI1-IT1, MAGI1, FOXP1, LINC00877, CGGBP1, C3orf38, ENSG00000242911, NXPE3, ALCAM, SLC35A5, ATG3, RMP64,
NEPRO-AS1, BOC, SPICE1, ENSG00000285943, GRAMD1C, ARHGAP31, TMEM39A, TIMMDC1, ENSG00000272662, FAM162A, MIX23, SEMA5B, PDIA5, CCDC14, 7SK, SLC41A3, CFAP100, RNA5SP138, PLXNA1, PRR23E, TPRA1, ENSG00000290001, AC108673.2, MARK2P19, RPL32P3,
ASTE1, NEK11, NUDT16, ACP3, ACAD11, ENSG00000249820, ENSG00000214301, AMOTL2, NME9, MRAS, ESYT3, PIK3CB, COPB2, COPB2-DT, ZBTB38, RNF7, ENSG00000285558, XRN1, PLS1, TRPC1, RPL8P3, DIPK2A, PLOD2, HPS3, TM4SF1-AS1,
GPR171, AC117394.2, ENSG00000289885, RAP2B, DHX36, TIPARP, ENSG00000240875, LINC00881, ENSG00000289409, RNA5SP146, AC092944.1, IL12A-AS1, RNU7-136P, SPTSSB, AC112770.1, PRKCI, FNDC3B, ECT2, FXR1, DNAJC19, SOX2-OT, B3GNT5, KLHL24, EIF2B5, ENSG00000272721,
VPS8, SENP2, ENSG00000197099, ENSG00000226652, BCL6, CCDC50, LINC02026, ENSG00000232874, ENSG00000233058, ENSG00000231770, ENSG00000229334, TNK2, ENSG00000224614, PCYT1A, DYNLT2B, TM4SF19-AS1, ENSG00000272741, ZDHHC1P1, UBXN7, RNF168, FBXO45, WDR53, AC092933.2, ENSG00000232065, PIGX,
CEP19, FYTTD1, PCGF3, FGFRL1, CTBP1, MAEA, FGFR3, NSD2, NELFA, FAM193A, SH3BP2, ENSG00000249673, DOK7, PPP2R2C, MRFAP1L2, LINC02482, TBC1D14, TADA2B, SH3TC1, ACOX3, TRMT44, SLC2A9-AS1, ENSG00000250634, FBXL5, ZBED11,
ENSG00000288606, FGFBP2, AC104656.1, SLIT2, ATP5MGP3, PI4K2B, SEPSECS, ENSG00000281501, TBC1D19, PGCKA1, RELL1, UGDH, UGDH-AS1, UBE2K, N4BP2, RHOH, AC095057.2, APBB2, LIMCH1, OCIAD1, SCFD2, CRACD, PAICS, PPAT, HOPX,
IGFBP7, AC111197.1, ADAMTS3, ODAPH, G3BP2, USO1, SDAD1, CCNI, ENSG00000289496, AC092674.1, MRPL1, SEC31A, THAP9, THAP9-AS1, LIN54, COPS4, PLAC8, HELQ, MRPS18C, GPAT3, MAPK10, PTPN13, NUDT9, SPP1, PKD2,
HERC5, CCSER1, EIF4E, AC019131.1, PPP3CA, LOC101929577, RNU6-733P, MCUB, ELOVL6, ENSG00000288913, LINC02945, TIFA, NEUROG2, ENSG00000250966, MAD2L1, ENSG00000250938, ENSG00000250344, HSPA4L, LARP1B, AC078850.2, LINC02377, PABPC4L, ELF2, TBC1D9, ENSG00000273472,
INPP4B, LOC124900792, EDNRA, RPS3A, SH3D19, ARFIP1, TIGD4, TRIM2, ENSG00000288637, LOC105377503, KLHL2, TLL1, CBR4, ENSG00000251445, ENSG00000248755, GALNT7-DT, SAP30, SAP30-DT, SPATA4, NEIL3, ACSL1, ENSG00000286256, SORBS2, SLC9A3-OT1, TPPP,
ENSG00000289088, ZDHHC11B, LOC124906471, MRPL36, NDUFS6, CCT5, ATPSCKMT, DNAH5, RPL36AP21, PRLR, SPEF2, WDR70, PTGER4, ENSG00000289540, TTC33, RIMOC1, GHR, ENSG00000188850, TMEM267, AC114956.3, PELO-AS1, AC112198.3, AC034238.2, IL6ST, IL6ST-DT,
MAST4, ENSG00000229666, PIK3R1, ENSG00000248884, AC010280.1, MAP1B, ENSG00000285804, LOC101060067, LHFPL2, FAM151B, FAM151B-DT, ZCCHC9, CKMT2-AS1, RPL5P16, ZP3P1, RASA1, CCNH, ENSG00000285190, TMEM161B, TMEM161B-DT, MEF2C, CETN3, CETN3-AS1, LUCAT1, MIR2277,
RFESD, ENSG00000248202, RGMB, FAM174A, FAM174A-DT, FER, WDR36, AC008572.1, MCC, PGGT1B, AC008494.3, CCDC112, DMXL1, ENSG00000249494, GRAMD2B, SPMIP10, SLC12A2, SLC12A2-DT, CSF2, ENSG00000197536, ENSG00000283782, RAD50, IL13, ENSG00000250244, SKP1,
AC005355.1, PITX1-AS1, HNRNPA0, KDM3B, SIL1, MATR3, ENSG00000249689, NRG2, ENSG00000251453, IK, NDUFA2, MIR3655, HARS2, HARS1, VTRNA1-1, ENSG00000292256, VTRNA1-2, VTRNA1-3, PCDHAC1, PCDHGC3, DELE1, FGF1, GRXCR2, TCERG1, IL17B,
ENSG00000253852, SYNPO, MYOZ3, ENSG00000250309, ANXA6, AC008641.1, SLC36A2, ATOX1, G3BP1, LOC100652758, LARP1, HAVCR2, RNF145, ATP10B, AC011363.1, MAT2B, LINC01947, ENSG00000248222, ENSG00000279752, SLIT3, STK10, ENSG00000290019, ENSG00000253968, ENSG00000250256, KIAA1191,
CLTB, ENSG00000280139, FAF2, RNF44, GPRIN1, RPS20P17, ZNF879, HNRNPH1, TBC1D9B, MGAT1, LINC01962, ENSG00000250222, AL138831.2, ENSG00000288904, KU-MEL-3, FARS2, LYRM4, F13A1, DSP, DSP-AS1, SNRNP48, BMP6, ENSG00000285219, TFAP2A, MAK,
SIRT5, NOL7, ENSG00000261071, NUP153, ENSG00000272269, LNC-LBCS, AL031767.2, ENSG00000260455, LOC105374971, C6orf62, ENSG00000288851, LINC02980, H4C1, H4C2, H3C2, H2AC6, H2BC4, ENSG00000291336, H2BC6, ENSG00000283064, H4C5, H4C6, H2AC10P, H2BC10, ENSG00000290789,
H2BC11, H2AC11, H2BC12, MIR3143, H2AC12, H1-5, ZSCAN31, ENSG00000289467, ENSG00000290051, ZKSCAN3, LINC00533, HLA-A, ENSG00000227766, TRIM39, HCG18, ENSG00000270604, ENSG00000224372, AL662873.1, MDC1, TUBB, FLOT1, ENSG00000272273, HCG27, AL662844.4, BRD2,
RGL2, ENSG00000289100, CUTA, LINC01016, RPS10, RPS10-NUDT3, SPDEF, ENSG00000272374, RPL10A, FKBP5, LHFPL5, MAPK14, MAPK13, PIM1, ENSG00000231276, MOCS1, TUBBP9, NFYA, OARD1, LINC01276, TFEB, PEX39, CNPY3, ENSG00000287825, ZNF318,
ENSG00000287055, MAD2L1BP, EXOSC8P1, VEGFA, AL136131.3, SCIRT, DRC5, MIR4642, RUNX2, RCAN2, CYP39A1, SLC25A27, TNFRSF21, RN7SKP116, EFHC1, GSTA5, GSTA3, GSTA4, RN7SK, CILK1, COL21A1, DST, ENSG00000231441, LINC00680, LOC101927293,
ENSG00000283352, PTP4A1, AL135905.1, LOC128125822, PHF3, OGFRL1, SLC17A5, HMGN3, HMGN3-AS1, LCA5, AL391840.3, TPBG, ENSG00000280232, SYNCRIP, ENSG00000271793, ZNF292, LOC124901355, MMS22L, MIR2113HG, FBXL4, LIN28B, LIN28B-AS1, ENSG00000290011, BEND3, PDSS2,
RPL23AP50, FOXO3, ARMC2, CCDC162P, CD164, AL359711.2, MICAL1, ZBTB24, ZBTB24-DT, ENSG00000286691, CDK19, AMD1, SLC60A2, SLC60A2-DT, MARCKS, HDAC2, NT5DC1, LOC124901385, DSE, TSPYL1, KPNA5, HSF2, NCOA7, TRMT11, AKAP7,
MED23, ENPP3, ENPP1, STX7, AHI1, AHI1-DT, LOC101928373, BCLAF1, LOC124901408, ENSG00000286646, TNFAIP3, ENSG00000237499, HEBP2, ENSG00000215878, CCDC28A, CCDC28A-AS1, ENSG00000236822, VTA1, NMBR, ENSG00000229017, AIG1, FUCA2, PHACTR2, LTV1, SF3B5,
SHPRH, ENSG00000289851, STXBP5-AS1, STXBP5, SASH1, ENSG00000236591, LATS1, LRP11-AS1, ENSG00000218996, AKAP12, DCPH1, RMND1, ESR1, CNKSR3, LOC101928868, ENSG00000288520, SCAF8, TIAM2, ENSG00000289830, MIR3692, SYNJ2, TMEM181, RSPH3, TAGAP-AS1, SOD2,
ACAT2, SOD2-OT1, MRPL18, TCP1, Z97205.1, ENSG00000112541, LINC00602, AL606970.1, WDR27, ERMARD, DYNLT2, FAM120B, SUN1, ADAP1, GPR146, ENSG00000225981, TMEM184A, NUDT1, ENSG00000286192, CHST12, LFNG, LOC107986760, AC024028.1, TNRC18, ENSG00000290091,
MIR589, ENSG00000235944, ENSG00000291099, COL28A1, GLCCI1, COXFA4, AC007029.1, AC004160.1, ENSG00000271253, ANKMY2, BZW2, HDAC9, STEAP1B-AS1, SNHG26, ENSG00000289109, LINC02981, TAX1BP1, TAX1BP1-AS1, AC005013.1, ENSG00000225264, DPY19L2P3, ENSG00000227014, ENSG00000244480, AC005154.4, AC005154.3,
ENSG00000281039, GARS1, AC004691.1, ENSG00000224946, DPY19L1, ENSG00000287249, GPR141, ENSG00000290149, TRGC1, MPLKIP, SUGCT, PSMA2, MRPL32, ENSG00000256646, MRPS24, H2AZ2-DT, CCM2, AC004869.2, HUS1, LOC100996437, RABGEF1, AC027644.3, TMEM248, ENSG00000291153, PMS2P4,
BCL7B, RFC2, CLIP2, ENSG00000287815, AC211433.2, POR, MIR4651, HSPB1, ZP3, GSAP, ENSG00000273341, PTPN12, PHTF2, TMEM60, GNAI1, AC003991.1, STEAP4, CFAP69, ENSG00000289836, ENSG00000105793, ENSG00000280440, AKAP9, ANKIB1, KRIT1, ENSG00000285953,
ENSG00000289027, MIR4652, ENSG00000279067, SEM1, ASNS, BHLHA15, PDAP1, BUD31, ZNF3, LRCH4, FBXO24, MOSPD3, NAPEPLD, DNAJC2, PSMC2, ENSG00000228393, CDHR3, CBLL1, CBLL1-AS1, FOXP2, CAV2, CAV2-DT, FAM3C, HILPDA, HILPDA-AS1,
ENSG00000273184, ZC3HC1, LINC-PINT, AC058791.1, MKLN1, MKLN1-AS, CHCHD3, RNU6-92P, AKR1B15, WDR91, CNOT4, ATP6V0A4, LUC7L2, AC083880.1, PARP12, AGAP3, CHPF2, ENSG00000278998, INSIG1, INSIG1-DT, LMBR1, ESYT2, CLDN23, PPP1R3B, FAM167A,
ENSG00000269954, DLC1, ENSG00000278886, LOC124900256, CSGALNACT1, INTS10, REEP4, RHOBTB2, TNFRSF10B-AS1, TNFRSF10A, TNFRSF10A-DT, R3HCC1, ENSG00000289461, SLC25A37, NKX3-1, ENSG00000253670, MIR6876, TRIM35, PTK2B, MIR4287, LEPROTL1, ENSG00000289334, AC124067.4, PLPP5, AC016813.1,
ANK1, VDAC3, ENSG00000276685, ASNSP1, LINC00293, CEBPD, MCM4, PRKDC, ENSG00000233858, AC013701.2, PXDNL, SDCBP, C8orf34, STAU2-AS1, LY96, HNF4G, MIR5708, RN7SL107P, ZNF704, SNX16, LINC02235, LRRCC1, RPL32P4, ATP6V0D2, PDP1,
MIR378D2HG, MIR378D2, INTS8, NDUFAF6, CFAP418, CFAP418-AS1, PTDSS1, LAPTM4B, RPL19P14, ENSG00000237704, COX6C, AC105328.1, YWHAZ, ENSG00000202360, NACA4P, NCALD, RRM2B, ENSG00000246263, ODF1, ENSG00000253669, CTHRC1, ENSG00000251003, SYBU, ENSG00000248050, ENSG00000241385,
LINC00536, EIF3H, UTP23, RAD21, RAD21-AS1, MIR3610, MAL2, SNTB1, ENSG00000272502, DERL1, C8orf76, RNF139, RNF139-DT, NDUFB9, TATDN1, ENSG00000253438, PVT1, ST3GAL1, ENSG00000261220, ENSG00000279766, ENSG00000280326, SLC45A4, GLI4, TOP1MT, PYCR3,
VPS28, PPP1R16A, COMMD5, SMARCA2, PLGRKT, AL162386.2, MPDZ, NFIB, MIR31HG, MTAP, ENSG00000264545, CDKN2A, CDKN2B-AS1, AL449423.1, DMRTA1, IFT74, PLAA, B4GALT1, B4GALT1-AS1, TRBV24OR9-2, UBE2R2, UBAP2, RN7SKP114, ENSG00000288949, MYORG,
DNAI1, FAM219A, SPATA31G1, LOC101926948, TLN1, RGP1, SPAG8, AL450267.1, ZBTB5, SHB, ENSG00000291166, FXN, ENSG00000285130, TJP2, ENSG00000289159, LOC101927234, CARNMT1, TLE1, TLE1-DT, UBQLN1, UBQLN1-AS1, HNRNPK, RMI1, AGTPBP1, AL161447.2,
ISCA1, ENSG00000287750, SPIN1, SEMA4D, ENSG00000285907, ENSG00000229694, ENSG00000230147, ENSG00000289123, SPTLC1, ENSG00000290644, CENPP, NOL8, ENSG00000225551, IPPK, PTPDC1, MIR23B, MIR3074, MIR27B, MIR24-1, ENSG00000158169, PTCH1, AL161729.1, CDC14B, ENSG00000159712, ENSG00000235494,
AL590705.1, ENSG00000254483, SUGT1P4-STRA6LP, CORO2A, GALNT12, LOC124902229, AL359710.1, PALM2AKAP2, TXN, UGCG, SNX30, SLC31A2, WDR31, POLE3, C9orf43, RGS3, WHRN, ENSG00000235797, TNC, CDK5RAP2, CNTRL, DAB2IP, TTLL11, RBM18, MRRF,
NR6A1, ARPC5L, ENSG00000289285, HSPA5, HSPA5-DT, ZBTB43, NIBAN2, STXBP1, DPM2, PTGES2, PTGES2-DT, ENDOG, NUP188, DOLK, DOLPP1, AL592211.2, NTMT1, ASB6, TOR1B, ENSG00000288924, GPR107, ENSG00000289226, NCS1, ENSG00000289000, PRRC2B,
CFAP77, MED22, RPL7A, RXRA, AL669970.2, AL390778.2, CAMSAP1, UBAC1, FBXW5, C8G, LRRC26, MIR3621, RNF224, EXD3, NOXA1, DPH7, GYG2, SHROOM2, MID1, OFD1, TRAPPC2, PIR, CA5BP1, AP1S2, SYAP1,
SCML2, MBTPS2, TAB3, ENSG00000238123, MIR3937, AL592164.2, ENSG00000289570, BCOR, CXorf38, USP9X, SLC9A7, ENSG00000237351, CDK16, CFP, ELK1, UXT, UXT-AS1, ZNF81, TBC1D25, SLC35A2, ENSG00000280116, ENSG00000289245, MAGIX, LOC101060199, KDM5C,
IQSEC2, FGD1, ZXDA, ARHGEF9, EFNB1, SNX12, CXCR3, MORF4L2, ENSG00000231154, PAK3, ENSG00000279587, WDR44, CUL4B, ZDHHC9, ZNF280C, ATP11C, FMR1, FMR1-AS1, ENSG00000274086, LOC124905237, ABCD1, LAGE3, DKC1, MTND2P28, MTND1P23,
MTCO3P12, MTATP8P1, MTATP6P1, LINC01409, ENSG00000291215, FAM87B, ENSG00000290784, FAM41C, ENSG00000272438, SAMD11, KLHL17, PLEKHN1, PERM1, C1orf159, MIR200B, SDF4, B3GALT6, ACAP3, PUSL1, DVL1, AURKAIP1, CCNL2, MRPL20-AS1, MRPL20, ANKRD65,
VWA1, ATAD3B, SSU72, SSU72-AS1, FNDC10, ENSG00000286989, MIB2, ENSG00000233542, FAAP20, AL590822.1, PEX10, AL139246.4, PANK4, PRXL2B, TTC34, MIR4251, ARHGEF16, TPRG1L, AL513320.1, TP73-AS2, GFOD3P, CEP104, DFFB, C1orf174, LINC01134,
Z98259.2, NPHP4, RNF207, ENSG00000226944, ICMT, ICMT-DT, ACOT7, HES2, PLEKHG5, NOL9, TAS1R1, PHF13, KLHL21, THAP3, CAMTA1, ENSG00000237436, CAMTA1-AS3, VAMP3, SLC45A1, RERE, ENO1, ENO1-AS1, MIR34AHG, LNCTAM34A, SPSB1,
LINC02606, RNA5SP40, ENSG00000233268, CLSTN1, ENSG00000280113, UBE4B, KIF1B, PGD, CENPS, CENPS-CORT, AL139424.1, AL354956.1, PEX14, UBIAD1, DISP3, FBXO6, AGTRAP, NPPB, KIAA2013, PLOD1, MFN2, AL096840.2, LINC02766, DHRS3, ENSG00000288927,
CFAP107, PRDM2, AL031293.1, KAZN, TMEM51, TMEM51-AS1, FHAD1, DNAJC16, ENSG00000235084, ENSG00000237301, ZBTB17, FAM131C, FBXO42, RNU1-1, ENSG00000186301, CROCCP2, ATP13A2, ENSG00000288636, SDHB, PADI2, PADI4, RCC2, LINC01654, IFFO2, AL137127.1,
ENSG00000240490, CAPZB, ENSG00000158747, MICOS10, MICOS10-DT, ENSG00000270136, TMCO4, OTUD3, LOC124903871, CAMK2N1, ENSG00000289402, MUL1, DDOST, KIF17, SH2D5, AL663074.1, ECE1, NBPF3, RAP1GAP, HSPG2, CDC42, ENSG00000285752, WNT4, ENSG00000285873, ZBTB40,
HNRNPR, ID3, ELOA, FUCA1, IFNLR1, RCAN3, AL445648.1, CLIC4, RUNX3, AL445471.2, ENSG00000285823, TMEM50A, ENSG00000259984, LDLRAP1, SELENON, AUNIP, AL033528.2, PDIK1L, CEP85, SH3BGRL3, CRYBG2, RPS6KA1, MIR1976, ZDHHC18, SFN,
GPN2, NUDC, WDTC1, ENSG00000224311, SYTL1, MAP3K6, WASF2, IFI6, FAM76A, AL020997.5, PPP1R8, ENSG00000286433, XKR8, AL512288.1, MED18, RCC1, OPRD1, EPB41, TMEM200B, AC092265.1, MATN1-AS1, LOC400748, SDC3, ENSG00000237329, SNRNP40,
ZCCHC17, SERINC2, RNU6-40P, PEF1, ENSG00000235790, AC114488.3, COL16A1, ADGRB2, KHDRBS1, TMEM39B, AL445248.1, KPNA6, IQCC, ENSG00000224066, EIF3I, TMEM234, HDAC1, MARCKSL1, AL109945.1, ZBTB8A, SYNC, NHSL3, HPCA, RNF19B, ENSG00000278966,
AZIN2, ENSG00000279179, TRIM62, ZNF362, AL513327.3, PHC2, ZSCAN20, DLGAP3, ZMYM6, ZMYM1, ENSG00000271741, PSMB2, CLSPN, AGO1, AGO3, MAP7D1, THRAP3, MNMIP1, EVA1B, STK40, MRPS15, MIR6732, SNIP1, AIRIM, CDCA8,
EPHA10, MANEAL, INPP5B, FHL3, POU3F1, MIR3659HG, AL354702.2, MYCBP, ENSG00000235549, AKIRIN1, PABPC4, AL035404.2, HEYL, HPCAL4, BMP8B, LOC101929536, LOC130932201, MYCL, PPT1, RLF, ZMPSTE24, ENSG00000259943, ZFP69, ZNF684, RIMS3,
NFYC, ENSG00000272145, KCNQ4, CITED4, CTPS1, SCMH1, SCMH1-DT, AC093151.8, ENSG00000204060, LOC128125817, HIVEP3, ENSG00000287587, FOXJ3, RIMKLA, CCDC30, PPIH, P3H1, C1orf50, ENSG00000283580, ERMAP, SVBP, ENSG00000288955, SLC2A1, SLC2A1-DT, RNA5SP46,
C1orf210, AL139289.3, ELOVL1, ENSG00000288772, HYI, HYI-AS1, KDM4A, ENSG00000284989, ST3GAL3, ENSG00000236200, ARTN, IPO13, ENSG00000288573, ATP6V0B, ENSG00000285649, B4GALT2, DMAP1, ERI3, RNU6-369P, TMEM53, ARMH1, RNU5D-1, PLK3, DYNLT4, ENSG00000290041,
RNA5SP47, EIF2B3, UROD, HECTD3, ZSWIM5, LINC01144, HPDL, GPBP1L1, TMEM69, POMGNT1, NSUN4, FAAH, DMBX1, MOB3C, ATPAF1, EFCAB14, STIL, CMPK1, FOXD2-AS1, AGBL4, CDKN2C, FAF1, ENSG00000290102, TTC39A-AS1, OSBPL9,
NRDC, RNA5SP48, RAB3B, CC2D1B, AL513218.2, ENSG00000224680, COA7, ZYG11A, CPT2, IFT25, LRRC42, TCEANC2, TMEM59, MIR4781, AL357673.2, MRPL37, CYB5R5, ACOT11, FAM151A, PARS2, DHCR24, ENSG00000233203, AC096536.2, PCSK9, USP24,
ENSG00000260971, LINC01767, PLPP3, PRKAA2, OMA1, AL035411.3, ENSG00000237352, AC093424.1, FGGY, HSD52, CYP2J2, LINC01748, DOCK7, DOCK7-DT, ATG4C, LINC00466, MIR6068, PGM1, AL445205.1, CACHD1, RAVER2, JAK1, LINC01359, ENSG00000288804, LEPROT,
PDE4B, DNAI4, MIER1, ENSG00000289394, C1orf141, GNG12, DIRAS3, ARL5AP3, ENSG00000225167, AL353771.1, PTGER3, GDI2P2, NEGR1, AL513166.1, LRRIQ3, FPGT, FPGT-TNNI3K, ACADM, ENSG00000230863, MIR7156, USP33, RNA5SP23, RPL7P10, LINC01361, TTLL7,
SPATA1, GNG5, CTBS, ENSG00000284882, LPAR3, MCOLN3, C1orf52, DDAH1, AC092807.2, CCN1, ZNHIT6, ODF2L, SH3GLB1, CLCA4-AS1, LINC01140, LMO4, ENSG00000286758, PKN2, PKN2-AS1, KYAT3, RBMXL1, LRRC8B, AL596214.1, ENSG00000225446, LINC02609,
HFM1, CDC7, BTBD8, RPAP2, GLMN, RPL5, MTF2, DR1, ENSG00000223745, ABCD3, AC118469.2, CNN3, ENSG00000235501, ALG14, RWDD3, RWDD3-DT, ENSG00000230434, AL683887.1, DPYD-AS1, SLC35A3, AC118553.1, ENSG00000283761, CDC14A, AC099670.3, ENSG00000230946,
PRMT6, NTNG1, VAV3, VAV3-AS1, AL359258.2, EEIG2, HENMT1, AL160171.1, PRPF38B, ENSG00000290126, STXBP3, GPSM2, TAF13, SARS1, PSRC1, SORT1, ATXN7L2, CYB561D1, AMIGO1, GNAI3, ENSG00000290117, AMPD2, GNAT2, AL158847.1, CSF1,
AHCYL1, RBM15, RBM15-AS1, CIMAP3, INKA2, INKA2-AS1, LOC124904812, WNT2B, ST7L, CAPZA1, MOV10, RHOC, PPM1J, ENSG00000261595, TAFA3, ENSG00000226419, LRIG2, LRIG2-DT, MTND5P20, PHTF1, RSBN1, AL137856.1, DCLRE1B, AP4B1, CSDE1,
SYCP1, TSPAN2, MAB21L3, RNU6-817P, ATP1A1-AS1, CD58, IGSF3, MIR320B1, LINC02868, PTGFRN, AL157904.1, TTF2, CD101-AS1, TRIM45, MAN1A2, WDR3, GDAP2, HSD3B1, NOTCH2P1, NOTCH2, NBPF8, NBPF26, NOTCH2NLR, AC244453.2, ENSG00000223495,
KMT2CP3, RNU1-114P, RNVU1-15, ENSG00000233586, AC246785.3, NBPF15, ENSG00000290121, RNVU1-2A, RNVU1-28, LINC01145, RNVU1-14, AC245014.3, AC245014.1, GPHRA, NBPF25P, NUDT17, PIAS3, ENSG00000244619, ENSG00000289565, POLR3GL, ANKRD34A, RNVU1-6, ENSG00000233396, AC239799.2, ENSG00000291242,
CCT8P1, GPHRB, RNVU1-7, ENSG00000235988, RNVU1-21, MIR5087, ENSG00000274020, ENSG00000280649, ENSG00000285062, RNVU1-27, PDE4DIP, NBPF9, ENSG00000274265, ENSG00000289614, ENSG00000286185, NOTCH2NLC, AC242842.1, ENSG00000284964, LINC00869, ENSG00000206828, LOC124904411, H2BC21, SF3B4, PLEKHO1, ANP32E,
APH1A, C1orf54, CIART, ENSG00000289041, FALEC, ADAMTSL4, ENSG00000203804, ENSG00000289457, RN7SL600P, ENSA, LOC112268239, GOLPH3L, ARNT, SETDB1, CERS2, BNIPL, C1orf56, CDC42SE1, GABPB2, SEMA6C, ENSG00000289288, TIPE2, PIP5K1A, PSMD4, PI4KB,
AL391069.3, RFX5, RFX5-AS1, CGN, TUFT1, AL365436.2, RIIAD1, MRPL9, AL589765.5, TDRKH, TDRKH-AS1, TCHHL1, ENSG00000233792, ENSG00000183586, LCE3A, IVL, LOC101928009, PRR9, S100A8, S100A4, CHTOP, ENSG00000271853, AL162258.2, ILF2, GATAD2B,
LOC101928059, CRTC2, SLC39A1, AL358472.4, JTB, JTB-DT, RPS27, HAX1, TDRD10, SHE, UBE2Q1, CHRNB2, LOC107985206, ADAR, KCNN3, PMVK, AL451085.1, ENSG00000289103, ADAM15, THBS3-AS1, MIR92B, RUSC1, RUSC1-AS1, ASH1L, MSTO1,
ASH1L-AS1, AL353807.2, DAP3, YY1AP1, GON4L, SYT11, RIT1, KHDC4, RXFP4, ARHGEF2, SSR2, LOC105371729, MEX3A, SLC25A44, PMF1, PMF1-BGLAP, TMEM79, SMG5, TSACC, CCT3, ENSG00000289593, NAXE, AL365181.3, CRABP2, METTL25B,
ISG20L2, MRPL24, PRCC, LRRC71, ENSG00000286073, OR10T2, OR10J6P, CRPP1, LOC101928264, DUSP23, RPL27AP2, PEA15, PEX19, COPA, NCSTN, VANGL2, F11R, TSTD1, ENSG00000270149, NECTIN4, PFDN2, NIT1, PPOX, ENSG00000290115, MIR5187,
PCP4L1, AL592295.4, AL592295.5, AL831711.1, FCGR2A, HSPA6, FCRLB, DUSP12, OLFML2B, NOS1AP, UHMK1, UAP1, ENSG00000259788, CCDC190, RGS5-AS1, LRRC52-AS1, TMCO1, ENSG00000224358, UCK2, ENSG00000203307, LOC112268276, AL596087.3, FMO9P, MAEL, ILDR2,
STYXL2, RPS17P6, POU2F1, ENSG00000272205, CREG1, Z99943.1, ENSG00000250762, MPC2, DCAF6, TIPRL, SFT2D2, BLZF1, NME7, SLC19A2, Z99572.1, F5, GORAB, GORAB-AS1, PRRX1, VAMP4, DNM3, PIGC, Z97198.1, DARS2, CENPL,
ZBTB37, GAS5, RABGAP1L, RABGAP1L-DT, CACYBP, LOC105371622, KIAA0040, COP1, ENSG00000236021, CRYZL2P, ENSG00000213058, C1orf220, FAM20B, TOR3A, SOAT1, AXDND1, ENSG00000236539, ENSG00000227141, TOR1AIP1, AL353708.3, QSOX1, ENSG00000230124, XPR1, ENSG00000270711, STX6,
AL358393.1, CACNA1E, AL355482.1, ENSG00000228918, RNASEL, RGS16, LINC01686, NPL, DHX9, ENSG00000287808, LAMC2, TSEN15, RNF2, ENSG00000238061, IVNS1ABP, ENSG00000273004, ENSG00000228238, ENSG00000235083, BRINP3-DT, ENSG00000228020, RO60, UCHL5, GLRX2, CDC73, CFH,
ENSG00000289697, ASPM, DENND1B, NEK7, MIR181A1, MIR181B1, AC105941.1, ZNF281, KIF14, DDX59, DDX59-AS1, INAVA, KIF21B, AL358473.1, PHLDA3, NAV1, RNPEP, UBE2T, SYT2, KDM5B, KLHL12, ADIPOR1, TMEM183A, CHI3L1, BTG2,
BTG2-DT, ZC3H11A, ZBED6, SOX13, AL592146.2, GOLT1A, PLEKHA6, ENSG00000226330, PPP1R15B, ENSG00000288934, MDM4, LRRN2, TMCC2, NUAK2, ELK4, NUCKS1, RAB29, AC119673.1, SLC41A1, ENSG00000286619, RAB7B, AC244035.2, RUMY1, SRGAP2, EIF2D,
DYRK3, DYRK3-AS1, MAPKAPK2, IL19, IL20, PFKFB2, YOD1, ENSG00000237074, CD46, AL606753.2, IRF6, ENSG00000289700, SYT14, SERTAD4, LOC124904503, TRAF5, DTL, INTS7, PACC1, NENF, LOC105372906, NSL1, TATDN3, ENSG00000282718, PROX1-AS1,
PTPN14, CENPF, ENSG00000223869, KCNK2, KCTD3, USH2A-AS2, ESRRG, TGFB2, ENSG00000232480, ENSG00000228536, RAB3GAP2, MARK1, MTARC2, MTARC1, ENSG00000286231, DUSP10, BROX, AIDA, NDUFB1P2, CCDC185, RNU6-1248P, CAPN2, FBXO28, DEGS1, NVL,
ENAH, ENSG00000289602, PYCR2, ENSG00000255835, SDE2, ENSG00000289341, H3-3A, ENSG00000272562, LIN9, PARP1, CDC42BPA, ZNF678, LOC105373289, WNT9A, OBSCN-AS1, TRIM11, AL139288.1, H2AC25, H2BC26, RNF187, ENSG00000279306, ENSG00000215811, RNA5SP18, RAB4A, RAB4A-AS1,
CCSAP, NUP133, ENSG00000223635, ABCB10, URB2, TAF5L, GALNT2, ENSG00000224407, PGBD5, LOC124904544, COG2, C1orf198, ENSG00000223393, TTC13, ARV1, FAM89A, TRIM67, GNPAT, FSAF1, EGLN1, TSNAX, TSNAX-DT, TSNAX-DISC1, ENSG00000287856, SIPA1L2,
PCNX2, ENSG00000251508, MAP3K21, KCNK1, ENSG00000289305, COA6, COA6-AS1, TARBP1, AL161640.1, ENSG00000289377, ENSG00000258082, TOMM20, SNORA14B, RBM34, ENSG00000289114, ARID4B, GGPS1, TBCE, LOC124904559, B3GALNT2, LYST, ERO1B, LGALS8, LGALS8-AS1, AL359921.2,
HEATR1, MTR, AL359764.2, FH, EXO1, ENSG00000288723, CEP170, ZBTB18, ENSG00000289055, ADSS2, CATSPERE, ENSG00000232059, COX20, BX323046.2, HNRNPU, BX323046.1, DRC8, ENSG00000272195, KIF26B, TFB2M, CNST, SCCPDH, AHCTF1, ZNF695, ZNF669,
ENSG00000286747, LINC02897, ZNF496, ZNF496-DT, ENSG00000289728, ENSG00000226191, ENSG00000289367, ZNF672, PGBD2, ENSG00000233021, DIP2C, WDR37, IDI1, AL392083.2, AL513304.1, AL713851.2, ENSG00000234170, LOC105376350, PFKP, AKR1E2, LOC105376380, ASB13, TASOR2, GDI2, AL596094.1,
FBH1, ANKRD16, IL15RA, RBM17, PFKFB3, PFKFB3-AS1, LINC02649, SFMBT2, KIN, ATP5F1C, GATA3, GATA3-AS1, ENSG00000272436, USP6NL, USP6NL-AS1, PROSER2, ENSG00000289920, SEC61A2, CAMK1D, CCDC3, OPTN, ENSG00000289266, PHYH, ENSG00000227175, PRPF18,
FAM107B, SUV39H2, ENSG00000272853, RPP38, RPP38-DT, NMT2, FAM171A1, MINDY3, RSU1, LOC105376435, TRDMT1, VIM, ST8SIA6, HACD1, STAM, STAM-DT, NSUN6, ARL5B, MALRD1-AS1, PLXDC2, LOC124902388, NEBL, ENSG00000231920, MIR1915, MLLT10,
SKIDA1, AL358780.1, RN7SKP37, DNAJC1, ENSG00000279631, COMMD3, COMMD3-BMI1, PIP4K2A, OTUD1, AL512603.2, ARHGAP21, PRTFDC1, AL512598.1, ENSG00000285859, ENKUR, THNSL1, PDSS1, SELENOOLP, ENSG00000279212, MASTL, YME1L1, ACBD5, AL160291.1, LRRC37A6P, ODAD2,
AL390866.1, WAC, ENSG00000254635, RNU6-1067P, SVIL-AS1, LOC105376473, RNU6-908P, JCAD, RN7SL241P, MAP3K8, ENSG00000289874, ZNF438, AL359546.1, ZEB1, ZEB1-AS1, LOC124906892, ENSG00000289412, ARHGAP12, RN7SL825P, EPC1, ENSG00000233825, CCDC7, ENSG00000286409, ITGB1, ITGB1-DT,
PARD3, ENSG00000226386, ENSG00000283000, CUL2, CREM, AL392046.1, CCNY, ENSG00000271335, ENSG00000237970, ZNF248, ENSG00000236514, ZNF25, ZNF25-DT, ZNF33A, ZNF37A, ENSG00000283930, ZNF37BP, ZNF33B, LOC105378268, BMS1, LINC01264, RET, ENSG00000285712, HNRNPF, ENSG00000230555,
ZNF239, ZNF32, LINC02658, CXCL12, RASSF4, TMEM72-AS1, AL353801.3, ZNF22-AS1, ZNF22, ENSG00000290529, ALOX5, LOC102724323, MARCHF8, ZFAND4, WASHC2C, ENSG00000290460, PARGP1, TIMM23, SNORA74C-1, NCOA4, ENSG00000289636, LOC105378289, ENSG00000231187, ZNF488, ENSG00000254929,
AC245041.2, RPS6P14, ENSG00000279822, TMEM273, AL138760.1, ERCC6, OGDHL, SLC9A3P3, WASHC2A, WASHC2EP, AC069547.2, AL117341.1, SGMS1, ENSG00000226200, ASAH2B, AL589794.2, PRKG1, AC022537.1, DKK1, PRKG1-AS1, LOC105378305, ZWINT, LOC124902546, ENSG00000232115, CISD1,
IPMK, UBE2D1, BICC1, ENSG00000183055, AL355474.1, FAM13C, SLC16A9, ANK3, AL592430.2, ENSG00000254271, CDK1, RHOBTB1, LOC107984236, LINC00845, CABCOCO1, ARID5B, RTKN2, ZNF365, ENSG00000285837, LOC283045, JMJD1C, JMJD1C-AS1, AC022387.2, CTNNA3, HERC4,
HNRNPH3, PBLD, RUFY2, TET1, CCAR1, STOX1, DDX50, DDX21, VPS26A, SUPV3L1, HK1, TACR2, TSPAN15, NEUROG3, LOC101929021, FAM241B, COL13A1, MACROH2A2, TYSND1, ENSG00000229097, LRRC20, EIF4EBP2, SGPL1, ENSG00000289738, PCBD1,
UNC5B-AS1, ENSG00000279406, CDH23-AS1, ENSG00000289592, ASCC1, ANAPC16, DNAJB12, MICU1, P4HA1, DNAJC9, DNAJC9-AS1, ENSG00000288559, MRPS16, ENSG00000227540, ANXA7, PPP3CB, PPP3CB-AS1, ENSG00000237139, AC073389.1, POFUT4, ENSG00000279689, NDST2, ENSG00000272916, ADK, AP3M1,
VDAC2, COMTD1, ZNF503, ZNF503-AS2, ENSG00000272692, AC010997.5, LRMDA, AC010997.2, KCNMA1, RN7SL284P, DLG5, POLR3A, RPS24, ZMIZ1, ZMIZ1-AS1, ZCCHC24, AL133481.3, SFTPA2, ENSG00000224886, NUTM2B-AS1, NUTM2E, LOC642361, TMEM254, ENSG00000230091, LINC00857,
MAT1A, ENSG00000226659, NRG3, AL096706.1, GHITM, AL603756.1, GRID1, WAPL, WAPL-DT, SNCG, ADIRF, ENSG00000271880, ENSG00000272734, AL136982.7, ENSG00000271573, SHLD2, GLUD1, NUTM2A-AS1, LINC00863, ATAD1, CFL1P1, RNLS, ENSG00000289952, ACTA2-AS1, CH25H,
LIPA, PANK1, PANK1-AS1, KIF20B, AL157400.3, HTR7, RPP30, ENSG00000224851, PCGF5, HECTD2, PPP1R3C, FAF2P1, FGFBP3, FGFBP3-AS1, BTAF1, CPEB3, MARCHF5, HHEX, CYP26A1, CEP55, SLC35G1, NOC3L, HELLS, PAWRP1, PDLIM1,
ALDH18A1, CC2D2B, ENTPD1-AS1, CCNJ, ZNF518A, AC021037.1, TM9SF3, LCOR, FRAT1, RRP12, PGAM1, ZDHHC16, EXOSC1, MARVELD1, ZFYVE27, PYROXD2, HPS1, HPS1-AS1, ENSG00000289758, CNNM1, SLC25A28, ENSG00000260475, ENTPD7, AL133353.1, COX15
